Organism: Homo sapiens
Source: miRecords validated targets

Validated targets (4):
- PPARG (peroxisome proliferator activated receptor gamma): PMID 20164187, 19800867
- CYP1B1 (cytochrome P450 family 1 subfamily B member 1): PMID 16982751
- ST14 (ST14 transmembrane serine protease matriptase): PMID 19546220
- MMP13 (matrix metallopeptidase 13): PMID 20131257

microRNA: hsa-miR-27b
